GO term: phosphatidylinositol binding
Species: Candida albicans SC5314
Database: Gene Ontology annotations
Description: Binding to an inositol-containing glycerophospholipid, i.e. phosphatidylinositol (PtdIns) and its phosphorylated derivatives.
Identifier: GO:0035091
Synonyms: phosphoinositide binding
Parent terms: is a anion binding
Aspect: molecular function
Evidence codes: IBA biological aspect of ancestor; IEA electronic annotation

Genes annotated directly (4):
- CAALFM_C204850CA (uncharacterized protein): enables, IBA
- CAALFM_C603330CA (uncharacterized protein): enables, IBA
- CAALFM_CR01720WA (uncharacterized protein): enables, IEA; IBA
- CAALFM_C406650WA (sorting nexin 1): enables, IEA; IBA

Genes annotated directly: enables, IEA (14):
- CAALFM_C106340WA (uncharacterized protein)
- CAALFM_C600240CA (uncharacterized protein)
- CAALFM_C502980CA (uncharacterized protein)
- CAALFM_C403810WA (uncharacterized protein)
- SNX4 (Snx4p)
- CAALFM_C209710CA (uncharacterized protein)
- CAALFM_C700790WA (uncharacterized protein)
- GGA2 (phosphatidylinositol 4-phosphate-binding protein)
- HSE1 (ESCRT-0 subunit protein)
- BEM1 (phosphatidylinositol-3-phosphate-binding protein)
- VPS27 (ESCRT-0 subunit protein)
- CAALFM_C108340CA (uncharacterized protein)
- VPS17 (retromer subunit)
- CAALFM_C106320WA (uncharacterized protein)
